Set: deletions in the AXIN genes in hepatocellular carcinoma result in elevated WNT signaling
Species: Homo sapiens
Database: Harmonizome dataset Reactome Pathways
Link: http://www.reactome.org/PathwayBrowser/#/R-HSA-5467345
Set type: pathway
Association: protein-pathway associations from curated pathways
Measurement: association by literature curation

Genes (82):
AMER1 APC AXIN1 AXIN2 BTRC CSNK1A1 CTBP1 CTBP2 CTNNB1 CUL1 FRAT1 FRAT2 GSK3B HDAC1 LEF1 PPP2CA PPP2CB PPP2R1A PPP2R1B PPP2R5A PPP2R5B PPP2R5C PPP2R5D PPP2R5E PSMA1
PSMA2 PSMA3 PSMA4 PSMA5 PSMA6 PSMA7 PSMA8 PSMB1 PSMB10 PSMB11 PSMB2 PSMB3 PSMB4 PSMB5 PSMB6 PSMB7 PSMB8 PSMB9 PSMC1 PSMC2 PSMC3 PSMC4 PSMC5 PSMC6 PSMD1
PSMD10 PSMD11 PSMD12 PSMD13 PSMD14 PSMD2 PSMD3 PSMD4 PSMD5 PSMD6 PSMD7 PSMD8 PSMD9 PSME1 PSME2 PSME3 PSME4 PSMF1 RBX1 RPS27A SKP1 TCF7 TCF7L1 TCF7L2 TLE1
TLE2 TLE3 TLE4 TLE5 UBA52 UBB UBC
